# PAF1 (PAF1 component of Paf1/RNA polymerase II complex)

Organism: Homo sapiens
Source: TFLink, small- and large-scale evidence

Targets (62):
- ABCA7 (ATP binding cassette subfamily A member 7)
- ACIN1 (apoptotic chromatin condensation inducer 1)
- AGO2 (argonaute RISC catalytic component 2)
- APOA2 (apolipoprotein A2)
- ARSB (arylsulfatase B)
- B4GAT1 (beta-1,4-glucuronyltransferase 1)
- BARHL1 (BarH like homeobox 1)
- BSCL2 (BSCL2 lipid droplet biogenesis associated, seipin)
- CCDC34 (coiled-coil domain containing 34)
- CCNDBP1 (cyclin D1 binding protein 1)
- CD68 (CD68 molecule)
- CFAP206 (cilia and flagella associated protein 206)
- CFAP53 (cilia and flagella associated protein 53)
- CIRBP (cold inducible RNA binding protein)
- CLASP1 (cytoplasmic linker associated protein 1)
- CNOT6 (CCR4-NOT transcription complex subunit 6)
- CYP19A1 (cytochrome P450 family 19 subfamily A member 1)
- DAGLB (diacylglycerol lipase beta)
- DPH3 (diphthamide biosynthesis 3)
- EFNA1 (ephrin A1)
- EIF2AK4 (eukaryotic translation initiation factor 2 alpha kinase 4)
- ESYT1 (extended synaptotagmin 1)
- EXOSC6 (exosome component 6)
- FAM3A (FAM3 metabolism regulating signaling molecule A)
- GLRA1 (glycine receptor alpha 1)
- HTR5A (5-hydroxytryptamine receptor 5A)
- IMPA1 (inositol monophosphatase 1)
- IMPDH2 (inosine monophosphate dehydrogenase 2)
- KCNH6 (potassium voltage-gated channel subfamily H member 6)
- KLF6 (KLF transcription factor 6)
- LHFPL4 (LHFPL tetraspan subfamily member 4)
- MAPK11 (mitogen-activated protein kinase 11)
- MAPK8IP2 (mitogen-activated protein kinase 8 interacting protein 2)
- MEIS2 (Meis homeobox 2)
- MIB2 (MIB E3 ubiquitin protein ligase 2)
- MRPL33 (mitochondrial ribosomal protein L33)
- MSTO1 (misato mitochondrial distribution and morphology regulator 1)
- NPIPA9 (nuclear pore complex interacting protein family member A9)
- NRAS (NRAS proto-oncogene, GTPase)
- OLFML3 (olfactomedin like 3)
- OXNAD1 (oxidoreductase NAD binding domain containing 1)
- PABPC4 (poly(A) binding protein cytoplasmic 4)
- PLCXD1 (phosphatidylinositol specific phospholipase C X domain containing 1)
- PMF1 (polyamine modulated factor 1)
- POLB (DNA polymerase beta)
- RAD23B (RAD23 nucleotide excision repair protein B)
- RALBP1 (ralA binding protein 1)
- SCAMP3 (secretory carrier membrane protein 3)
- SCRT1 (scratch family transcriptional repressor 1)
- SEMA4B (semaphorin 4B)
- SLC50A1 (solute carrier family 50 member 1)
- SPATA1 (spermatogenesis associated 1)
- STX16 (syntaxin 16)
- STX16-NPEPL1 (STX16-NPEPL1 readthrough (NMD candidate))
- TARDBP (TAR DNA binding protein)
- TCAF1 (TRPM8 channel associated factor 1)
- TMEM191B (transmembrane protein 191B)
- TRIM73 (tripartite motif containing 73)
- TTI2 (TELO2 interacting protein 2)
- TTLL5 (tubulin tyrosine ligase like 5)
- UBE2Z (ubiquitin conjugating enzyme E2 Z)
- ZC3H10 (zinc finger CCCH-type containing 10)
